aromatic amino acid transport
Danio rerio, Gene Ontology annotations

The directed movement of aromatic amino acids, amino acids with aromatic ring, into, out of or within a cell, or between cells, by means of some agent such as a transporter or pore.

Identifier: GO:0015801
Parent terms: is a carboxylic acid transport; is a nitrogen compound transport
Child terms with annotated genes: tryptophan transport (1); tyrosine transport (1); L-histidine transmembrane transport (2)
Aspect: biological process
Evidence codes: ISS sequence or structural similarity

Genes annotated directly (1):
- slc16a10 (solute carrier family 16 member 10): involved in, ISS

Further genes annotated to more specific terms (2):
slc15a4, slc38a5a
